Organism: Homo sapiens
Source: Harmonizome dataset CTD Gene-Chemical Interactions
Set type: chemical
Association: gene-chemical associations by manual literature curation
Measurement: association by literature curation

Genes (16):
ABCC1 ESR2 CYP1A1 AHR NFE2L2 ESR1 NOS2 IL1B IL6 HMOX1 PRKCD GCLC TNF RELA NFKBIA ABCB1

Gene set: 3-methylquercetin
Link: http://ctdbase.org/detail.go?type=chem&acc=C047368
